# migraine without aura

Organism: Homo sapiens
Source: Alliance of Genome Resources disease annotations
Evidence codes: IAGP association of genotype and phenotype; IEP expression pattern

A migraine that is characterized by migraine headaches that are not accompanied by an aura.

Associated genes (4):
- ENO2 (enolase 2): marker, IEP PMID:21293918
- TNF (tumor necrosis factor): implicated, IAGP PMID:14718719
- S100B (S100 calcium binding protein B): marker, IEP PMID:21293918
- LDLR (low density lipoprotein receptor): implicated, IAGP PMID:12873747

Identifier: DOID:12783
Synonyms: Common Migraine; Common Migraines; MGOA
Parent terms: is a migraine
